Compound: PD227431
Species: Homo sapiens
Database: Probes & Drugs

Targets (6):
- KMT2A (lysine methyltransferase 2A): biochemical pActivity 5.45
- LMNA (lamin A/C): biochemical pActivity 4.75
- MAPK1 (mitogen-activated protein kinase 1): biochemical pActivity 4.5
- MAPT (microtubule associated protein tau): biochemical pActivity 5.32
- MEN1 (menin 1): biochemical pActivity 5.45
- RORC (RAR related orphan receptor C): biochemical pActivity 8.35
